# contractile ring contraction (GO:0036213)

Organism: Drosophila melanogaster
Source: FlyEnrichr library GO Biological Process 2018
Set type: genes annotated to a Gene Ontology biological process

Genes (11):
Sec8, ghi, fwd, fws, Cog7, pav, Exo84, vib, feo, Rab11, brun
